# hyperkalemic periodic paralysis

Organism: Danio rerio
Source: Alliance of Genome Resources disease annotations
Evidence codes: IEA electronic annotation

An autosomal dominant familial disorder which presents in infancy or childhood and is characterized by episodes of weakness associated with hyperkalemia. During attacks, muscles of the lower extremities are initially affected, followed by the lower trunk and arms. Episodes last from 15-60 minutes and typically occur after a period of rest following exercise. A defect in skeletal muscle sodium channels has been identified as the cause of this condition. Normokalemic periodic paralysis is a closely related disorder marked by a lack of alterations in potassium levels during attacks of weakness. (Adams et al., Principles of Neurology, 6th ed, p1481)

Associated genes (2):
- scn4aa (sodium channel, voltage-gated, type IV, alpha, a): implicated via orthology, IEA based on SCN4A (Hsa), Scn4a (Mmu)
- scn4ab (sodium channel, voltage-gated, type IV, alpha, b): implicated via orthology, IEA based on SCN4A (Hsa), Scn4a (Mmu)

Identifier: DOID:14451
Synonyms: adynamia episodica hereditaria; Adynamia Episodica Hereditaria with or without Myotonia; Familial Hyperkalemic Periodic Paralysis; Gamstorp Disease; Gamstorp Episodic Adynamy; HYPERKALEMIC PERIODIC PARALYSIS TYPE 1
Parent terms: is a familial periodic paralysis
